GO term: single-strand selective uracil DNA N-glycosylase activity
Species: Rattus norvegicus
Database: Gene Ontology annotations
Description: Catalysis of the cleavage of the N-C1' glycosidic bond between the damaged DNA base and the deoxyribose sugar, releasing a free base and leaving an apyrimidinic (AP) site. Enzymes with this activity recognize and remove uracil bases present in single-stranded DNA.
Identifier: GO:0017065
Synonyms: single-strand selective monofunctional uracil-DNA glycosylase activity
Parent terms: is a uracil DNA N-glycosylase activity
Aspect: molecular function
Evidence codes: IBA biological aspect of ancestor; IDA direct assay; IEA electronic annotation; ISO sequence orthology

Genes annotated directly (1):
- Smug1 (single-strand-selective monofunctional uracil-DNA glycosylase 1): enables, IDA PMID:12718543; IEA; IBA; ISO
